# PIP3(18:0/18:1(11Z))

Organism: Homo sapiens
Source: Harmonizome dataset HMDB Metabolites of Enzymes
Set type: metabolite
Association: protein-metabolite associations by manual literature curation
Measurement: association by literature curation

Genes (81):
ACAP1, ASAP1, ATP10A, ATP10B, ATP10D, ATP11A, ATP11B, ATP11C, ATP8A1, ATP8A2, ATP8B1, ATP8B2, ATP8B3, ATP8B4, ATP9A, CAVIN2, CNGA4, INPP5D, INPPL1, PIGA, PIGB, PIGC, PIGF, PIGG, PIGH,
PIGL, PIGM, PIGN, PIGO, PIGQ, PIGS, PIGT, PIGU, PIGV, PIGW, PIGX, PIGY, PIGZ, PIK3C3, PIK3CA, PIK3CB, PIK3CD, PIK3CG, PIP4P1, PIP4P2, PISD, PITPNA, PITPNB, PITPNC1, PITPNM1,
PITPNM2, PITPNM3, PLA1A, PLCB1, PLCB2, PLCB3, PLCB4, PLCD1, PLCD3, PLCD4, PLCE1, PLCG1, PLCG2, PLCH1, PLCH2, PLCXD1, PLCXD2, PLCXD3, PLCZ1, PLEKHA8, PLSCR1, PLSCR2, PLSCR3, PLSCR4, PLSCR5,
PLTP, PREX1, PTDSS1, PTDSS2, PTEN, TPTE2

Link: http://www.hmdb.ca/metabolites/HMDB10152
